personality disorders
Homo sapiens, Harmonizome dataset GAD Gene-Disease Associations

Set type: disease
Association: gene-disease associations curated from genetic association studies
Measurement: genetic association by data aggregation from genome-wide association and other genetic association studies

Genes (13):
TPH1 HTR6 BDNF HTR2A ADRB1 DRD4 CYP2D6 HTR1A DRD3 SLC6A2 SLC6A4 MAOA DRD2
